Organism: Drosophila melanogaster
Source: TransmiR v3, ChIP-seq

Level 1: binding at a predicted promoter (23):
dme-bantam dme-mir-10 dme-mir-10404 dme-mir-2281 dme-mir-2489 dme-mir-2493 dme-mir-252 dme-mir-278 dme-mir-279 dme-mir-282 dme-mir-308 dme-mir-3642 dme-mir-4943 dme-mir-4951 dme-mir-4968 dme-mir-4972 dme-mir-4984 dme-mir-4985 dme-mir-8 dme-mir-9377 dme-mir-967 dme-mir-986 dme-mir-996

Transcription factor: brm (brahma)
